Organism: Homo sapiens
Source: miEAA, NPInter mature

microRNAs (51):
hsa-miR-34c-3p, hsa-miR-302e, hsa-miR-372-3p, hsa-miR-19a-3p, hsa-miR-367-3p, hsa-miR-6838-5p, hsa-miR-520c-3p, hsa-miR-302d-3p, hsa-miR-103a-2-5p, hsa-miR-10a-3p, hsa-miR-302c-3p, hsa-miR-15b-3p, hsa-miR-302a-3p, hsa-miR-30d-3p, hsa-miR-30a-3p, hsa-miR-32-3p, hsa-miR-107, hsa-miR-656-3p, hsa-miR-4319, hsa-miR-373-3p, hsa-miR-302b-3p, hsa-miR-30c-1-3p, hsa-miR-338-3p, hsa-miR-449a, hsa-miR-29b-2-5p,
hsa-miR-29a-3p, hsa-miR-520e-3p, hsa-miR-520b-3p, hsa-miR-29c-3p, hsa-miR-30b-3p, hsa-miR-520a-3p, hsa-miR-10b-3p, hsa-miR-19b-1-5p, hsa-miR-16-1-3p, hsa-miR-92a-1-5p, hsa-miR-431-5p, hsa-miR-520d-3p, hsa-miR-493-3p, hsa-miR-155-3p, hsa-miR-30e-3p, hsa-miR-497-3p, hsa-miR-363-3p, hsa-miR-125a-3p, hsa-miR-25-3p, hsa-miR-449b-3p, hsa-miR-424-3p, hsa-miR-34a-3p, hsa-miR-195-3p, hsa-miR-125b-1-3p, hsa-miR-15a-3p,
hsa-miR-92b-3p

microRNA set: RORA
